ubiquitin protein ligase activity
Drosophila melanogaster, Gene Ontology annotations

Catalysis of the transfer of ubiquitin to a substrate protein via the reaction X-ubiquitin + S = X + S-ubiquitin, where X is either an E2 or E3 enzyme, the X-ubiquitin linkage is a thioester bond, and the S-ubiquitin linkage is an amide bond: an isopeptide bond between the C-terminal glycine of ubiquitin and the epsilon-amino group of lysine residues in the substrate or, in the linear extension of ubiquitin chains, a peptide bond the between the C-terminal glycine and N-terminal methionine of ubiquitin residues.

Identifier: GO:0061630
Synonyms: protein ubiquitination activity; ubiquitin ligase activity
Parent terms: is a ubiquitin-protein transferase activity; is a ubiquitin-like protein ligase activity
Child terms with annotated genes: ubiquitin-ubiquitin ligase activity (5); histone ubiquitin ligase activity (1)
Aspect: molecular function
Evidence codes: EXP inferred from experiment; IBA biological aspect of ancestor; IDA direct assay; IEA electronic annotation; IMP mutant phenotype; ISS sequence or structural similarity; NAS non-traceable author statement

Genes annotated directly (47):
- Sce (Sex combs extra): enables, IMP PMID:22096074; IEA; IBA
- Bre1 (Bre1): enables, IMP (has input FB:FBgn0001198) PMID:36516751; IMP (has input Su(var)3-3; part of proteasome-mediated ubiquitin-dependent protein catabolic process) PMID:38655201; IEA; ISS; 1 more
- Ube3a (Ubiquitin protein ligase E3A): enables, IMP PMID:24292889; IDA (has input tkv; part of negative regulation of BMP signaling pathway) PMID:27232889; IEA; IBA
- Fancl (fancl): enables, EXP PMID:16860002; IEA; ISS; IBA
- Roc1b (Regulator of cullins 1b): enables, IDA PMID:12062088; IDA PMID:18698375; IBA
- mib1 (mind bomb 1): enables, IDA (has input Delta) PMID:22162135; IEA; IBA
- elgi (early girl): enables, IDA PMID:30699121; IEA; IBA
- sina (seven in absentia): enables, IDA (has input ttk) PMID:18160715; IEA; IBA
- Hecw (Hecw ubiquitin protein ligase): enables, IDA (has input Fmr1) PMID:34531401; IEA; ISS; IBA
- Diap2 (Death-associated inhibitor of apoptosis 2): enables, IDA PMID:17205079; IDA (has input Drice; part of negative regulation of apoptotic process) PMID:18166655; IDA (has input imd; part of peptidoglycan recognition protein signaling pathway) PMID:20122400; IDA PMID:23940367; 3 more
- Smurf (SMAD specific E3 ubiquitin protein ligase): enables, IDA (has input Mad; part of negative regulation of BMP signaling pathway) PMID:12754252; IDA (has input tkv; part of negative regulation of BMP signaling pathway) PMID:21145463; IDA (has input ptc; part of positive regulation of smoothened signaling pathway) PMID:24302888; IMP (has input smo; part of negative regulation of smoothened signaling pathway; has input ptc) PMID:29438012; 2 more
- Rnf146 (Ring finger protein 146): enables, IDA (has input Tnks; causally upstream of negative regulation of JNK cascade; part of proteasome-mediated ubiquitin-dependent protein catabolic process) PMID:36222503; IEA
- Pits (Protein interacting with Ttk69 and Sin3A): enables, IDA PMID:30057031
- park (parkin): enables, IMP PMID:16002472; IDA PMID:17456438; EXP PMID:20194754; EXP PMID:23770917; 4 more
- POSH (Plenty of SH3s): enables, IDA PMID:16179944; IDA (has input ex; part of negative regulation of hippo signaling) PMID:29440430; IDA (has input ex; part of proteasome-mediated ubiquitin-dependent protein catabolic process) PMID:37699871; IEA; 1 more
- sordd2 (suppression of retinal degeneration disease 1 upon overexpression 2): enables, IMP (has input ninaE) PMID:33137101; IEA; IBA
- Iru (Iruka): enables, IMP (has input AGO1) PMID:30503771; IEA; IBA
- Roc1a (Regulator of cullins 1a): enables, IDA PMID:12062088; IDA PMID:18698375; IBA
- Cbl (Cbl proto-oncogene): enables, IMP (has input Egfr; part of negative regulation of epidermal growth factor receptor signaling pathway) PMID:21340027; IMP (has input Egfr; part of negative regulation of epidermal growth factor receptor signaling pathway) PMID:28993397; IEA; IBA
- APC10 (Anaphase Promoting Complex subunit 10): contributes to, IBA
- Diap1 (Death-associated inhibitor of apoptosis 1): enables, IDA PMID:12021769; IDA (has input Traf4; part of negative regulation of JNK cascade) PMID:12198495; EXP PMID:14517550; IDA PMID:17205079; 4 more
- lmgA (lemming A): enables, IDA PMID:22417125; IEA; IBA
- LUBEL (Linear Ubiquitin E3 ligase): enables, IDA PMID:27702987; IDA (has input key; part of positive regulation of peptidoglycan recognition protein signaling pathway) PMID:30026495; IEA; IBA
- Su(dx) (Suppressor of deltex): enables, IDA (has input N) PMID:35264151; IEA; IBA
- Rabex-5 (Rabaptin-5-associated exchange factor for Rab5): enables, IDA (has input Ras85D) PMID:32559233
- Cnot4 (CCR4-NOT transcription complex subunit 4): enables, IEA; ISS (has input ComplexPortal:CPX-1306)
- ari-1 (ariadne 1): enables, IDA PMID:21900267; IMP PMID:29689197; IEA; IBA
- gzl (godzilla E3 ubiquitin protein ligase): enables, IDA PMID:23353890; IDA (has input Syb; part of protein polyubiquitination) PMID:26974662; IEA; IBA
- sip3 (septin interacting protein 3): enables, IDA PMID:17170702; IEA; IBA
- Roc2 (Regulator of cullins 2): enables, IDA PMID:12062088; IDA PMID:18698375; IEA; IBA
- Herc4 (HECT and RLD domain containing E3 ubiquitin ligase 4): enables, IDA (has input sav; part of negative regulation of hippo signaling) PMID:26125558; IDA (has input Herc4; has input Myd88) PMID:26508789; IBA
- Nedd4 (Nedd4): enables, IDA (has input N; part of negative regulation of Notch signaling pathway) PMID:15620649; IEA; IBA
- Traf6 (TNF-receptor-associated factor 6): enables, IMP PMID:30879902; ISS; IBA
- Topors (Topoisomerase I-interacting protein): enables, IDA PMID:14871887; IEA; IBA
- sordd1 (suppression of retinal degeneration disease 1 upon overexpression 1): enables, IMP (has input ninaE) PMID:33137101; IEA; IBA
- dx (deltex): enables, IDA PMID:19000840; IDA (has input N) PMID:35264151; IEA; IBA
- msl-2 (male-specific lethal 2): enables, EXP PMID:21726816; IDA (has input mof) PMID:23084834; IDA (has input msl-1) PMID:23084834; IDA (has input msl-3) PMID:23084834; 4 more
- CG17019 (uncharacterized protein): enables, IMP (has input srl; part of proteasome-mediated ubiquitin-dependent protein catabolic process) PMID:30247505; ISS; IBA
- Kaz (Katazuke): contributes to, ISS | enables, IEA
- elfless (elfless): enables, NAS PMID:19077536; IEA
- STUB1 (STIP1 homology and U-box containing protein 1): enables, IDA PMID:14610072; IEA; IBA
- Mul1 (Mitochondrial E3 ubiquitin protein ligase 1): enables, EXP PMID:24898855; IEA; ISS
- dgrn (degringolade): enables, IDA PMID:21343912; IBA
- hyd (hyperplastic discs): enables, IDA (has input hyd) PMID:32339205; IEA; ISS
- neur (neuralized): enables, IDA PMID:11696324; IDA PMID:11740940; IDA (has input Delta) PMID:22162135; IBA
- CG14435 (uncharacterized protein): enables, IDA (has input Vps16A; part of positive regulation of autophagosome-lysosome fusion; has input lt; part of positive regulation of autophagosome-lysosome fusion; has input dor) PMID:38360932; IEA; ISS; IBA
- Ubr3 (Ubr3 ubiquitin ligase): enables, EXP PMID:26383956; IDA (has input cos; part of positive regulation of smoothened signaling pathway) PMID:27195754; IEA; IBA

Genes annotated directly: enables, ISS (21):
- snky (sneaky)
- Vps11 (Vacuolar protein sorting 11)
- CG33552 (uncharacterized protein)
- Pex12 (Peroxin 12)
- stc (shuttle craft)
- CG17329 (uncharacterized protein)
- CG13481 (uncharacterized protein)
- CG7326 (uncharacterized protein)
- CG11360 (uncharacterized protein)
- CG6923 (uncharacterized protein)
- dor (deep orange)
- CG10916 (uncharacterized protein)
- CG13994 (uncharacterized protein)
- CG31807 (uncharacterized protein)
- mdlc (midlife crisis)
- I-3 (Inhibitor-3)
- CG4325 (uncharacterized protein)
- CG13442 (uncharacterized protein)
- CG17717 (uncharacterized protein)
- CG2991 (uncharacterized protein)
- CG14983 (uncharacterized protein)

Genes annotated directly: enables, IEA; ISS; IBA (30):
ari-2, CG11414, CG12099, CG12477, CG1317, CG13605, CG15286, CG16781, CG31642, CG31835, CG3356, CG3526, CG4080, CG42585, CG5334, CG5347, CG5555, CG9855, ctrip, dnr1, gol, Hakai, HERC2, hiw, Kcmf1,
Ltn1, mib2, Mkrn1, roq, Ufd4

Genes annotated directly: enables, ISS; IBA (12):
Rnf11, bon, RNF220, CG17991, CG8419, mura, Trc8, poe, Rchy1, mei-P26, CG10761, nopo

Genes annotated directly: enables, IBA (12):
- CG15814 (uncharacterized protein)
- CG17721 (uncharacterized protein)
- CG2617 (uncharacterized protein)
- CG32369 (uncharacterized protein)
- CG34375 (uncharacterized protein)
- CG3894 (uncharacterized protein)
- CG43058 (uncharacterized protein)
- CG7376 (uncharacterized protein)
- dah (discontinuous actin hexagon)
- Neurl4 (Neuralized E3 ubiquitin protein ligase 4)
- tey (teyrha-meyrha)
- tn (thin)

Genes annotated directly: enables, IEA; IBA (20):
snama sinah Pli CG12362 CG8141 CG13344 CG7694 CG9014 CG33144 CG4238 CG7747 CG32847 CG2681 CG5087 HUWE1 CG14646 Mrgn1 CG34308 CG6179 Ubr1

Genes annotated directly: enables, IEA; ISS (8):
- Kpc1 (Kip1 ubiquitination-promoting complex subunit 1)
- mus302 (mutagen-sensitive 302)
- Nse1 (Non-SMC element 1)
- Pex10 (Peroxin 10)
- Pex2 (Peroxin 2)
- Sou (Souji)
- Trim9 (Tripartite motif containing 9)
- Wdr24 (WD repeat domain 24)

Genes annotated directly: enables, IEA (5):
- CG15141 (uncharacterized protein)
- Ube4A (Ubiquitination factor E4A)
- Prp19 (Pre-RNA processing factor 19)
- CG44271 (uncharacterized protein)
- Ube4B (Ubiquitination factor E4B)

Complexes and other annotated entities (5):
- Anaphase-promoting complex: enables, NAS PMID:17878237
- dRING-associated factors complex: enables, IDA PMID:18923078
- KIP1 E3 ubiquitin ligase complex: enables, NAS PMID:33378371
- SCF-SLMB E3 ubiquitin ligase complex: enables, NAS PMID:11500045
- VHL-Elongin C-Elongin B E3 ubiquitin ligase complex: enables, IDA PMID:11006129

Further genes annotated to more specific terms (1):
- CG2218 (uncharacterized protein)
